GO term: tRNA (uridine) methyltransferase activity
Species: Xenopus tropicalis
Database: Gene Ontology annotations
Description: Catalysis of the transfer of a methyl group from a donor to a uracil residue in a tRNA molecule.
Identifier: GO:0016300
Synonyms: tRNA (uracil) methyltransferase activity
Parent terms: is a tRNA methyltransferase activity
Child terms with annotated genes: tRNA (uracil(54)-C5)-methyltransferase activity, S-adenosyl methionine-dependent (2); tRNA (5-carboxymethyluridine(34)-5-O)-methyltransferase activity (3); tRNA(Ser) (uridine(44)-2'-O-ribose)-methyltransferase activity (1)
Aspect: molecular function
Evidence codes: IBA biological aspect of ancestor; IEA electronic annotation

Genes annotated directly (2):
- alkbh8 (alkB homolog 8, tRNA methyltransferase): enables, IEA
- trmt44 (tRNA methyltransferase 44 homolog): enables, IEA; IBA

Further genes annotated to more specific terms (4):
onecut2, trmt2a, trmt2b, trmt9b
